# EPILEPSY AND LAMOTRIGINE-INDUCED MACULOPAPULAR ERUPTIONS

Organism: Homo sapiens
Source: Enrichr library GWAS Catalog 2025
Set type: genes mapped to variants associated with a trait
Resource: https://www.ebi.ac.uk/gwas

Genes (19):
- ABRA (actin binding Rho activating protein)
- BNC2 (basonuclin zinc finger protein 2)
- CCDC172 (coiled-coil domain containing 172)
- COTL1 (coactosin like F-actin binding protein 1)
- CRAMP1 (cramped chromatin regulator 1)
- DNAJC5B (DnaJ heat shock protein family (Hsp40) member C5 beta)
- EPHB1 (EPH receptor B1)
- GFRA1 (GDNF family receptor alpha 1)
- HACE1 (HECT domain and ankyrin repeat containing E3 ubiquitin protein ligase 1)
- HDAC9 (histone deacetylase 9)
- IFNA6 (interferon alpha 6)
- IFT140 (intraflagellar transport 140)
- NDUFV2 (NADH:ubiquinone oxidoreductase core subunit V2)
- PDE7A (phosphodiesterase 7A)
- PTCHD3 (patched domain containing 3 (gene/pseudogene))
- SYT2 (synaptotagmin 2)
- TMEM204 (transmembrane protein 204)
- TNS3 (tensin 3)
- WDR89 (WD repeat domain 89)
